Organism: Aspergillus nidulans FGSC A4
Source: Gene Ontology annotations
Aspect: cellular component
Evidence codes: IBA biological aspect of ancestor; IEA electronic annotation

Genes annotated directly (1):
- ANIA_00162 (KilA-N domain-containing protein): part of, IBA; IEA

GO term: nuclear membrane complex Bqt3-Bqt4
A protein complex that resides in the inner nuclear membrane and anchors telomeres to the nuclear envelope. In fission yeast, it is composed of Bqt3 and Bqt4.
Identifier: GO:1990862
Parent terms: is a membrane protein complex; is a nuclear protein-containing complex; part of nuclear inner membrane
